Phenotype: abnormal negative regulation of DNA replication initiation resulting in complete rereplication, with mitotic cell cycle arrest
Species: Schizosaccharomyces pombe
Database: PomBase single-locus phenotype annotations
Description: A regulation phenotype observed in the vegetative growth phase of the life cycle in which negative regulation of the initiation of DNA-dependent DNA replication is abnormal, resulting in one or more rounds of rereplication of the entire genome, followed by cell cycle arrest.
Identifier: FYPO:0005710
Synonyms: abnormal negative regulation of DNA replication initiation resulting in complete re-replication, with mitotic cell cycle arrest; abnormal negative regulation of DNA replication initiation resulting in complete rereplication, with mitotic cell cycle arrest with replicated DNA; abnormal negative regulation of DNA replication initiation resulting in complete rereplication, with mitotic cell cycle arrest, during vegetative growth; abnormal negative regulation of DNA-dependent DNA replication initiation resulting in complete rereplication, with mitotic cell cycle arrest
Parent terms: is a abnormal mitotic cell cycle arrest with replicated DNA; is a abnormal negative regulation of mitotic DNA replication initiation resulting in complete rereplication

Genes whose perturbation gives this phenotype (2):
- rum1 (CDK inhibitor Rum1): rum1+ (wild_type, Overexpression, Flow cytometry data) PMID:7883794
- cdc2 (cyclin-dependent protein kinase Cdk1/Cdc2): cdc2-T172I (amino_acid_mutation, Overexpression, Flow cytometry data) PMID:7593289; cdc2-D152N (amino_acid_mutation, Overexpression, Flow cytometry data) PMID:7593289; cdc2-DL41 (amino_acid_mutation, Overexpression, Flow cytometry data) PMID:7774573
